# GCUGCCC

Organism: Gallus gallus
Source: miEAA, miRBase Seed family mature

microRNAs (1):
gga-miR-12295-3p
